Relations of Homo sapiens SNAP25 in curated interaction databases, through Pathway Commons

SNAP25 interacts with ACTG1 (IntAct) [PMID 19562802]; APP (BioGRID) [PMID 21832049]; ARF1 (IntAct) [PMID 30610939]; ARHGEF1 (IntAct) [PMID 19562802]; ATP1B1 (IntAct) [PMID 30610939]; ATP5F1A (IntAct) [PMID 30610939]; ATP5F1B (IntAct) [PMID 30610939]; ATP5F1C (IntAct) [PMID 30610939]; ATP6AP1 (IntAct) [PMID 30610939]; ATP6V0D1 (IntAct) [PMID 30610939]; CACNA1C (IntAct) [PMID 19562802]; CDH1 (BioGRID) [PMID 25468996]; CENPF (HPRD) [PMID 16672379]; CPLX1 (IntAct/DIP/BioGRID) [PMID 11832227, 12200427, 21785412, 21785414]; CPLX2 (IntAct) [PMID 30610939]; DCTN2 (IntAct) [PMID 23374344]; DGUOK (IntAct/BioGRID) [PMID 26186194, 28514442, 33961781]; DNAAF2 (IntAct/BioGRID) [PMID 26186194, 28514442, 33961781]; DNM1 (HPRD) [PMID 10373452]; EGFR (IntAct) [PMID 20029029, 31980649]; EIF5A (IntAct) [PMID 19562802]; FBXO7 (BioGRID) [PMID 27503909]; FHL1 (IntAct) [PMID 30610939]; GAPDH (IntAct) [PMID 30610939]; GLP1R (BioGRID) [PMID 25044020].
SNAP25 interacts with GOSR1 (BioGRID) [PMID 9325254]; GPM6A (BioGRID) [PMID 33961781]; HGS (BioGRID/HPRD) [PMID 10825299, 12847087]; HSPA8 (IntAct) [PMID 30610939]; HTRA1 (IntAct) [PMID 19562802]; HTT (IntAct) [PMID 17500595, 32814053]; ITGB1 (IntAct) [PMID 19562802]; ITSN1 (IntAct/BioGRID/HPRD) [PMID 10373452, 16874303, 35914814]; KCNB1 (BioGRID/HPRD) [PMID 12403834]; KIF5B (BioGRID/HPRD) [PMID 12475239]; KRAS (BioGRID) [PMID 34079125]; LRRK2 (IntAct) [PMID 24687852]; MAP1B (IntAct) [PMID 30610939]; MAPT (IntAct/BioGRID) [PMID 29382714, 35063084]; MTNR1A (IntAct/BioGRID) [PMID 26514267]; MTNR1B (IntAct) [PMID 26514267]; NAPA (BioGRID) [PMID 7622514]; NAPB (HPRD) [PMID 9817754]; NSF (IntAct/BioGRID) [PMID 26344197, 30610939]; NUFIP1 (IntAct/BioGRID) [PMID 26186194, 28514442, 33961781]; OSBP (BioGRID) [PMID 32734583]; OSBPL10 (BioGRID) [PMID 32734583]; OSBPL11 (BioGRID) [PMID 32734583]; OSBPL2 (BioGRID) [PMID 32734583]; OSBPL5 (BioGRID) [PMID 32734583].
SNAP25 interacts with OSBPL8 (BioGRID) [PMID 32734583]; PRKACA (HPRD) [PMID 12459461]; PRKCA (HPRD) [PMID 12459461]; PRRT2 (IntAct/BioGRID/HPRD) [PMID 16169070]; RAB1A (IntAct) [PMID 30610939]; RAB3A (IntAct) [PMID 30610939]; RAB6B (IntAct) [PMID 30610939]; RIMS1 (HPRD) [PMID 11438521]; RPH3A (BioGRID) [PMID 29367474]; SCAMP1 (BioGRID) [PMID 10777571]; SCGN (BioGRID) [PMID 33961781]; SDCBP (HPRD) [PMID 15276154]; SEPTIN5 (IntAct) [PMID 30610939]; SEPTIN6 (IntAct) [PMID 19562802]; SNAP29 (IntAct) [PMID 30610939]; SNAPIN (BIND/IntAct/BioGRID/HPRD) [PMID 10195194, 15635093, 22890573, 23949442]; SNCA (IntAct) [PMID 20798282]; SPG11 (IntAct) [PMID 36096339]; SRCIN1 (BioGRID/HPRD) [PMID 10625663]; STX11 (IntAct/BioGRID/HPRD) [PMID 16169070, 16189514, 32296183]; STX12 (IntAct/BioGRID/HPRD) [PMID 9817754, 10886332, 12847087, 30610939]; STX19 (IntAct/BioGRID) [PMID 32296183]; STX1A (IntAct/BioGRID/HPRD) [PMID 7553862, 7622514, 7961655, 8663154, 9168999, 9852078 and 12 more]; STX1B (IntAct) [PMID 30610939]; STX2 (BioGRID/HPRD) [PMID 7768895, 8663154, 9168999].
SNAP25 interacts with STX3 (BioGRID/HPRD) [PMID 7768895, 8663154, 9168999, 9852078, 17363971]; STX4 (BioGRID/HPRD) [PMID 8663154, 8760387, 9168999, 9852078, 10194441]; STX5 (BioGRID) [PMID 9325254]; STX7 (IntAct) [PMID 30610939]; STXBP1 (IntAct/BioGRID/HPRD) [PMID 17301226, 17363971, 26344197, 30579835, 30610939]; STXBP6 (HPRD) [PMID 12145319]; SVBP (IntAct) [PMID 19562802]; SYN1 (IntAct) [PMID 30610939]; SYT1 (IntAct/BioGRID/HPRD) [PMID 8999968, 10692432, 12062043, 22890573, 30610939]; SYT3 (BioGRID/HPRD) [PMID 10692432]; SYT9 (HPRD) [PMID 12062043]; TACC3 (IntAct) [PMID 19562802]; TRIM9 (BioGRID/HPRD) [PMID 11524423, 24778312]; TTYH1 (IntAct) [PMID 30610939]; UNC13B (BioGRID/HPRD) [PMID 8999968]; UQCC2 (IntAct/BioGRID) [PMID 32296183]; VAMP1 (IntAct) [PMID 30610939]; VAMP2 (IntAct/DIP/BioGRID/HPRD) [PMID 7961655, 8999968, 9030619, 9817754, 11524423, 11832227 and 8 more]; VAMP3 (IntAct/HPRD) [PMID 9817754, 12130530]; VAMP5 (IntAct/BioGRID) [PMID 30833792]; VAMP7 (BioGRID/HPRD) [PMID 12853575]; VAMP8 (IntAct/HPRD) [PMID 10336434, 12130530]; VCP (IntAct) [PMID 30610939]; WASHC3 (IntAct/BioGRID) [PMID 19060904]; ZDHHC17 (IntAct/HPRD) [PMID 15603740].
SNAP25 interacts with ZNF177 (IntAct/BioGRID) [PMID 32296183].
SNAP25 is in a complex with CPLX1 (CORUM) [PMID 7553862, 15911881]; CPLX2 (CORUM) [PMID 7553862]; CPLX3 (CORUM) [PMID 15911881]; CPLX4 (CORUM) [PMID 15911881]; HGS (CORUM) [PMID 14769786]; NAPB (CORUM) [PMID 9817754]; STX12 (CORUM) [PMID 9817754, 14769786]; STX1A (CORUM) [PMID 7553862, 15911881]; STX3 (CORUM) [PMID 15911881]; VAMP2 (CORUM) [PMID 7553862, 9817754, 14769786, 15911881]; VAMP3 (CORUM) [PMID 9817754].